Organism: Homo sapiens
Source: Harmonizome dataset DGIdb Drug Targets 2026
Set type: drug
Association: protein-drug associations by data aggregation and curation
Measurement: association by data aggregation

Genes (11):
MAP2K5, MAP2K3, MAP2K6, MAP2K7, MAP2K4, MAP2K2, MAP2K1, MAPK3, NRAS, BRAF, MAPK1

Gene set: REFAMETINIB
Link: https://dgidb.org/results?searchType=drug&searchTerms=REFAMETINIB
